Organism: Mus musculus
Source: miEAA, TransmiR Transcription factors precursor

microRNAs (199):
mmu-let-7e mmu-mir-101c mmu-mir-107 mmu-mir-1192 mmu-mir-12180 mmu-mir-12181 mmu-mir-12182 mmu-mir-12183 mmu-mir-12184 mmu-mir-12186 mmu-mir-12188 mmu-mir-12190 mmu-mir-12192 mmu-mir-12193 mmu-mir-12194 mmu-mir-12195 mmu-mir-12196 mmu-mir-12197 mmu-mir-12198 mmu-mir-12201 mmu-mir-12204 mmu-mir-125a mmu-mir-125b-1 mmu-mir-125b-2 mmu-mir-129-1
mmu-mir-1306 mmu-mir-133b mmu-mir-139 mmu-mir-143 mmu-mir-145a mmu-mir-146b mmu-mir-148b mmu-mir-1668 mmu-mir-1893 mmu-mir-1903 mmu-mir-1904 mmu-mir-1907 mmu-mir-190a mmu-mir-1927 mmu-mir-1936 mmu-mir-1941 mmu-mir-1942 mmu-mir-1943 mmu-mir-1945 mmu-mir-1947 mmu-mir-1956 mmu-mir-1964 mmu-mir-1966 mmu-mir-196a-1 mmu-mir-1970c
mmu-mir-199a-1 mmu-mir-199a-2 mmu-mir-199b mmu-mir-1b mmu-mir-206 mmu-mir-214 mmu-mir-21a mmu-mir-21c mmu-mir-22 mmu-mir-28a mmu-mir-28c mmu-mir-29a mmu-mir-29b-1 mmu-mir-29b-2 mmu-mir-29c mmu-mir-3057 mmu-mir-3058 mmu-mir-3067 mmu-mir-3071 mmu-mir-3075 mmu-mir-3076 mmu-mir-3084-1 mmu-mir-3092 mmu-mir-3097 mmu-mir-30a
mmu-mir-30c-1 mmu-mir-30d mmu-mir-30e mmu-mir-3100 mmu-mir-3109 mmu-mir-3154 mmu-mir-345 mmu-mir-3471-1 mmu-mir-3473e mmu-mir-3473f mmu-mir-3475 mmu-mir-34a mmu-mir-3618 mmu-mir-3967 mmu-mir-449a mmu-mir-449b mmu-mir-449c mmu-mir-466q mmu-mir-491 mmu-mir-5103 mmu-mir-5104b mmu-mir-5113 mmu-mir-5114 mmu-mir-5118 mmu-mir-5123
mmu-mir-5124a mmu-mir-5129 mmu-mir-5134 mmu-mir-5615-2 mmu-mir-5620 mmu-mir-5623 mmu-mir-5624 mmu-mir-6348 mmu-mir-6371 mmu-mir-6374 mmu-mir-6391 mmu-mir-6399 mmu-mir-6406 mmu-mir-6407 mmu-mir-6416 mmu-mir-6420 mmu-mir-6539 mmu-mir-664 mmu-mir-6715 mmu-mir-686 mmu-mir-688 mmu-mir-6896 mmu-mir-6898 mmu-mir-6907 mmu-mir-6908
mmu-mir-6913 mmu-mir-692-1 mmu-mir-6928 mmu-mir-6930 mmu-mir-6931 mmu-mir-6943 mmu-mir-6944 mmu-mir-6945 mmu-mir-6949 mmu-mir-6956 mmu-mir-6958 mmu-mir-6962 mmu-mir-6965 mmu-mir-6975 mmu-mir-6985 mmu-mir-6990 mmu-mir-6994 mmu-mir-6997 mmu-mir-6998 mmu-mir-6999 mmu-mir-700 mmu-mir-7005 mmu-mir-7008 mmu-mir-7011 mmu-mir-7014
mmu-mir-7015 mmu-mir-7021 mmu-mir-7026 mmu-mir-7031 mmu-mir-7032 mmu-mir-7036b mmu-mir-7039 mmu-mir-7043 mmu-mir-7046 mmu-mir-7050 mmu-mir-7051 mmu-mir-7052 mmu-mir-7054 mmu-mir-7057 mmu-mir-706 mmu-mir-7061 mmu-mir-7074 mmu-mir-7075 mmu-mir-7077 mmu-mir-7078 mmu-mir-7079 mmu-mir-7115 mmu-mir-7117 mmu-mir-7118 mmu-mir-721
mmu-mir-7212 mmu-mir-7214 mmu-mir-7226 mmu-mir-7233 mmu-mir-7235 mmu-mir-7237 mmu-mir-760 mmu-mir-763 mmu-mir-7656 mmu-mir-7666 mmu-mir-7670 mmu-mir-7676-2 mmu-mir-7680 mmu-mir-7681 mmu-mir-7687 mmu-mir-7688 mmu-mir-8094 mmu-mir-8095 mmu-mir-8097 mmu-mir-8105 mmu-mir-8108 mmu-mir-8115 mmu-mir-8120 mmu-mir-99b

microRNA set: Prdm16
